Transcription factor: UBP1 (upstream binding protein 1)
Species: Homo sapiens
Database: ChEA3, Enrichr query co-occurrence library
Content: the 300 genes that most often appear with the factor in gene lists submitted for enrichment analysis

Co-occurring genes (298):
NCOA3, BHLHE40, TRAF3, CTDSP2, ITM2C, PXDN, HOOK2, DDR2, EGR1, EPRS1, HNRNPA2B1, PRNP, MRPS7, PDPK1, HSPA8, YWHAZ, LRIG1, TFRC, HNRNPU, GNPDA1, SRSF1, DHX15, DPYSL2, DDX5, ATP2A2,
IVNS1ABP, PABPC1, POLR1G, KLF6, HOOK1, HNRNPH1, ZFP36L1, DEK, MRPS12, DNPEP, BCLAF1, WNK1, WSB1, FOS, SFPQ, ACTB, MBNL1, DDX17, SLC38A2, HIF1A, KPNB1, HHAT, CCND1, RTN4, VIM,
MYH9, DDIT4, LDHA, EIF4G2, TUBA1B, TXNIP, PKN1, FLNB, PITRM1, HSP90AA1, DDOST, HSPH1, SRSF2, COLEC11, EIF5, TUBB2A, SRSF6, HNRNPDL, EIF4A2, RBM39, SLC25A21, NUCLEOLIN, YBX1, ACTR3, AURKB,
MAT2A, BTG1, DNAJA1, HNRNPD, DUSP6, ID2, OGT, SERBP1, FEM1C, HSPA5, AHNAK, LUC7L3, NRIP1, HSP90AB1, FOXO3, NAP1L1, PRKCSH, ALDOA, PKM, XPO1, MCM2, APP, MTCH1, POLR1B, MCL1,
MTDH, ZMYND11, ZFP36L2, BRD2, SF3B1, LBR, TOP1, CTNNB1, HNRNPR, HSPD1, FOXP1, EEF1A1, AGO2, PIK3R1, CTSB, CLTC, PICALM, SYNCRIP, TRA2B, SGK1, SMARCC1, SRSF11, TSC22D1, SRCAP, MATR3,
ATP1A1, DUSP12, CD47, ARGLU1, MYC, JUN, YWHAG, HERC1, HNRNPM, NR3C1, XBP1P1, ATP1B1, YWHAB, ARID1A, PNISR, ANXA2, TCF7L2, RBM25, VCL, ADD3, RPLP0, RAN, ACTN1, CALM1, NFKBIA,
JARID2, MLF2, YWHAQ, HNRNPC, PTMA, GNAS, FUBP1, CELSR1, PTP4A2, CBFB, RPS24, CHD6, PUM1, CFL1, ACTG1, SRSF7, MCM6, B2M, MYCBP2, JUNB, NUCKS1, NFIB, GDI2, NIPBL, BASP1,
AZIN1, NCKAP1, DNMT1, MAP4K4, HSP90B1, GTPBP4, ZFR, HMGN1, STAT1, EEF2, TMPO, ALCAM, EIF6, S100A10, HMGB2, ATF4, RHOB, TOP2B, NFAT5, YY1, CEBPB, SMC4, PPP3CA, SMAD3, DDX3X,
FANCA, PTP4A1, MRTFA, FNDC3B, DMTF1, UBC, SDCBP, HNRNPK, CDKN1A, EFNA2, STAT3, NLRP6, CITED2, ARF4, VEGFA, IFITM3, RBM5, ARID5B, SRRM2, RERE, EZH2, LASP1, BTG2, PCBP2, SRSF3,
PRRC2C, SLC20A1, MARCKS, CANX, LGALS1, CHD1, ENO1, GAPDH, SLTM, DDX21, LARP1, HMGCS1, HNRNPL, EIF4A1, LRRFIP1, RPS15A, TOP2A, PPP1CB, FTH1, NCOR2, SP3, USP1, SET, FASN, R3HDM1,
ANP32B, PTPN12, SOX4, CSDE1, BPTF, NPM1, ARRDC3, HSPA9, BTAF1, SP1, H2AZ1, YWHAE, PAPOLA, KLF10, LMNB1, SPTBN1, ZMYND8, MXI1, JUND, SLC38A1, WDR26, PSMA7, NFIA, IQGAP1, TPM1,
ZFHX3, PUM2, TNPO1, MAP3K1, ITGB1, ELOVL5, PTGES3, NEK7, CLIC4, PABPN1, FAM13B, FNBP4, KIF1B, TCERG1, TARDBP, PCBP1, SMG1, ACTN4, PHLDA1, KPNA2, ITGA6, HNRNPF, APLP2
